X linked gene expression reduced
Caenorhabditis elegans, WormBase phenotype annotations

Levels of transcripts associated with genes on the X chromosome are decreased compared to control.

Identifier: WBPhenotype:0001582
Parent terms: is a dosage compensation variant

Genes whose perturbation gives this phenotype (2):
- dpy-22 (Mediator of RNA polymerase II transcription subunit 12): (allele) WBPaper00001011
- dpy-21 (Lysine-specific demethylase 9): (allele) WBPaper00001011
